L-ornithine transmembrane transporter activity
Mus musculus, Gene Ontology annotations

Enables the transfer of L-ornithine from one side of a membrane to the other. L-ornithine is 2,5-diaminopentanoic acid.

Identifier: GO:0000064
Parent terms: is a L-amino acid transmembrane transporter activity
Child terms with annotated genes: high-affinity L-ornithine transmembrane transporter activity (1)
Aspect: molecular function
Evidence codes: IBA biological aspect of ancestor; IDA direct assay; IEA electronic annotation; ISO sequence orthology

Genes annotated directly (5):
- Slc25a15 (solute carrier family 25 (mitochondrial carrier ornithine transporter), member 15): enables, IBA; ISO; IEA
- Slc25a2 (solute carrier family 25 (mitochondrial carrier, ornithine transporter) member 2): enables, IEA; ISO
- Slc7a1 (solute carrier family 7 (cationic amino acid transporter, y+ system), member 1): enables, IDA PMID:1652100; IDA PMID:1908564; IBA
- Slc7a2 (solute carrier family 7 (cationic amino acid transporter, y+ system), member 2): enables, IDA PMID:8385111; IBA
- Slc7a3 (solute carrier family 7 (cationic amino acid transporter, y+ system), member 3): enables, ISO; IEA
